# primary germ layer

Organism: Danio rerio
Source: FishEnrichr library Phenotype GeneRIF Predicted zscore
Set type: genes predicted for the term from their co-expression with genes already linked to it

Genes (89):
ajuba, akt2, alcamb, amotl2a, apela, arf1, arf5, bmp2b, bms1, ccnd1, cdkn1ca, cdx4, cemip2, cers2b, crabp2b, ddx27, dld, dpy30, dusp6, dvl2, efnb2b, elavl1a, ephb4b, etv4, fbl,
fgf3, fgf8a, fgfr1a, fn1a, foxc1a, foxi1, frem1b, fzd7a, fzd7b, gar1, gpc4, greb1, hcfc1a, hdac1, heatr1, her11, her7, her8a, hes3, hspb1, id1, igf2bp1, irx7, itga5, jam3b,
lamb1a, meox1, metap2b, msgn1, msna, myf5, ncaph, net1, nog1, nop10, nrarpa, nucleolin, olig4, pard6gb, pes1, plod1a, pnn, psenen, qkia, rarab, ror2, ruvbl2, ryk, sae1, sec31a,
selenoh, sfrp1a, smad5, smarca4a, smo, snai1a, snu13b, ssrp1a, sulf1, vangl2, wls, wnt5b, yap1, ybx1
